Organism: Candida tropicalis MYA-3404
Source: Gene Ontology annotations
Aspect: molecular function
Evidence codes: IEA electronic annotation

Genes annotated directly: enables, IEA (8):
CTRG_01218, RAD3, RAD54, SKI2, CTRG_05135, CTRG_00522, SUV3, NAG6

Further genes annotated to more specific terms (143):
ADP1, AFG3, ATM1, ATP2, CAF16, CDC47, CDC48, CDC6, CDR2, CDR4, CEF3, CET1, CRL1, CTF18, CTRG_00283, CTRG_00286, CTRG_00503, CTRG_00638, CTRG_00657, CTRG_00667, CTRG_00753, CTRG_00756, CTRG_01104, CTRG_01134, CTRG_01147,
CTRG_01205, CTRG_01398, CTRG_01489, CTRG_01499, CTRG_01943, CTRG_02081, CTRG_02082, CTRG_02323, CTRG_02517, CTRG_02518, CTRG_02522, CTRG_02526, CTRG_02576, CTRG_02606, CTRG_02609, CTRG_02620, CTRG_02798, CTRG_03034, CTRG_03097, CTRG_03204, CTRG_03209, CTRG_03404, CTRG_03416, CTRG_03526, CTRG_03582,
CTRG_03731, CTRG_03763, CTRG_03773, CTRG_03994, CTRG_04178, CTRG_04369, CTRG_04392, CTRG_04676, CTRG_04789, CTRG_04976, CTRG_05023, CTRG_05498, CTRG_06068, CTRG_06082, CWH8, DLH1, DNM1, DUT1, EFT2, ELF1, FUN12, FZO1, GCD11, GCN20, GDA1,
GSP1, GUA1, HIS4, HSP104, HSP78, HST6, IFM1, IPP1, ISW2, KRE30, MCM3, MDL1, MDL2, MDN1, MDR1, MEF2, MODF, MSI3, MTG2, ORC1, ORC4, PEX1, PEX6, PHM5, PIF1,
PIM1, PMA1, PR26, PXA1, PXA2, RAD51, RAS1, RAS2, RFC1, RFC2, RFC5, RHB1, RHO3, RIA1, RIX7, RLI1, ROA1, RPT1, RPT2, RPT4, RPT5, RPT6, RSR1, RVB2, SAR1,
SEC18, SEC4, SNQ2, SNU114, SRP101, SRP54, SUP35, TEF1, TEF2, TEM1, TUB1, TUB2, TUB4, TUF1, VPS1, VPS4, YOR1, YTA6

GO term: hydrolase activity, acting on acid anhydrides
Catalysis of the hydrolysis of any acid anhydride.
Identifier: GO:0016817
Parent terms: is a hydrolase activity
Child terms with annotated genes: hydrolase activity, acting on acid anhydrides, in phosphorus-containing anhydrides (147)
